Set: LINC01708
Species: Homo sapiens
Database: Enrichr library lncHUB lncRNA Co-Expression
Set type: genes whose expression correlates most with the named gene across public RNA-seq samples
Resource: https://amp.pharm.mssm.edu/lnchub/

Genes (100):
- LRRC46 (leucine rich repeat containing 46)
- CFAP263 (cilia and flagella associated protein 263)
- LOC102723475 (potassium voltage-gated channel subfamily E regulatory subunit 1B)
- ROPN1L (rhophilin associated tail protein 1 like)
- TMEM231 (transmembrane protein 231)
- MS4A8 (membrane spanning 4-domains A8)
- AK7 (adenylate kinase 7)
- TUBA4B (tubulin alpha 4b)
- CROCC2 (ciliary rootlet coiled-coil, rootletin family member 2)
- SAXO4 (stabilizer of axonemal microtubules 4)
- DNAH9 (dynein axonemal heavy chain 9)
- DRC1 (dynein regulatory complex subunit 1)
- CDHR4 (cadherin related family member 4)
- ZMYND10 (zinc finger MYND-type containing 10)
- DNAAF1 (dynein axonemal assembly factor 1)
- DCDC2B (doublecortin domain containing 2B)
- TEKT2 (tektin 2)
- CDHR3 (cadherin related family member 3)
- DNAI1 (dynein axonemal intermediate chain 1)
- C6orf118 (chromosome 6 open reading frame 118)
- RIBC1 (RIB43A domain with coiled-coils 1)
- CIMAP3 (ciliary microtubule associated protein 3)
- CFAP184 (cilia and flagella associated protein 184)
- DNAH10 (dynein axonemal heavy chain 10)
- C11orf97 (chromosome 11 open reading frame 97)
- CFAP45 (cilia and flagella associated protein 45)
- RSPH1 (radial spoke head component 1)
- PIERCE1 (piercer of microtubule wall 1)
- HYDIN (HYDIN axonemal central pair apparatus protein)
- MORN5 (MORN repeat containing 5)
- DNAAF6 (dynein axonemal assembly factor 6)
- APOBEC4 (apolipoprotein B mRNA editing enzyme catalytic polypeptide like 4)
- CFAP100 (cilia and flagella associated protein 100)
- CIMIP6 (ciliary microtubule inner protein 6)
- CFAP144 (cilia and flagella associated protein 144)
- LRRC18 (leucine rich repeat containing 18)
- SNTN (sentan, cilia apical structure protein)
- CFAP90 (cilia and flagella associated protein 90)
- CFAP141 (cilia and flagella associated protein 141)
- CFAP107 (cilia and flagella associated protein 107)
- MROH9 (maestro heat like repeat family member 9)
- CFAP65 (cilia and flagella associated protein 65)
- DNAH3 (dynein axonemal heavy chain 3)
- ZBBX (zinc finger B-box domain containing)
- ODAD4 (outer dynein arm docking complex subunit 4)
- TMEM212 (transmembrane protein 212)
- ADGB (androglobin)
- PPIL6 (peptidylprolyl isomerase like 6)
- DRC2 (dynein regulatory complex subunit 2)
- FOXJ1 (forkhead box J1)
- ARMC3 (armadillo repeat containing 3)
- FAM216B (family with sequence similarity 216 member B)
- C11orf16 (chromosome 11 open reading frame 16)
- CFAP57 (cilia and flagella associated protein 57)
- CCDC17 (coiled-coil domain containing 17)
- DYDC2 (DPY30 domain containing 2)
- DNAAF8 (dynein axonemal assembly factor 8)
- LRRC43 (leucine rich repeat containing 43)
- TEKT4 (tektin 4)
- C1orf87 (chromosome 1 open reading frame 87)
- LRRC71 (leucine rich repeat containing 71)
- ODAD1 (outer dynein arm docking complex subunit 1)
- TPPP3 (tubulin polymerization promoting protein family member 3)
- CFAP276 (cilia and flagella associated protein 276)
- DRC7 (dynein regulatory complex subunit 7)
- KIAA2012 (KIAA2012)
- STOML3 (stomatin like 3)
- CFAP53 (cilia and flagella associated protein 53)
- AKAP14 (A-kinase anchoring protein 14)
- LDLRAD1 (low density lipoprotein receptor class A domain containing 1)
- WDR38 (WD repeat domain 38)
- DNAH6 (dynein axonemal heavy chain 6)
- RSPH4A (radial spoke head component 4A)
- VWA3B (von Willebrand factor A domain containing 3B)
- GAS2L2 (growth arrest specific 2 like 2)
- DTHD1 (death domain containing 1)
- CIBAR2 (CBY1 interacting BAR domain containing 2)
- SPMIP6 (sperm microtubule inner protein 6)
- CIMIP1 (ciliary microtubule inner protein 1)
- CLXN (calaxin)
- CFAP161 (cilia and flagella associated protein 161)
- MAP3K19 (mitogen-activated protein kinase kinase kinase 19)
- ZNF474 (zinc finger protein 474)
- CAPSL (calcyphosine like)
- CFAP77 (cilia and flagella associated protein 77)
- CATSPERD (catsper channel auxiliary subunit delta)
- TEKT1 (tektin 1)
- SAXO2 (stabilizer of axonemal microtubules 2)
- CFAP206 (cilia and flagella associated protein 206)
- CFAP43 (cilia and flagella associated protein 43)
- DNAI4 (dynein axonemal intermediate chain 4)
- CNGA4 (cyclic nucleotide gated channel subunit alpha 4)
- FAM81B (family with sequence similarity 81 member B)
- TOGARAM2 (TOG array regulator of axonemal microtubules 2)
- DNAI2 (dynein axonemal intermediate chain 2)
- ANKRD66 (ankyrin repeat domain 66)
- SPEF1 (sperm flagellar and cilia associated 1)
- CFAP299 (cilia and flagella associated protein 299)
- DNAH12 (dynein axonemal heavy chain 12)
- CFAP126 (cilia and flagella associated protein 126)
